# GOBP_CELLULAR_RESPONSE_TO_GONADOTROPIN_STIMULUS

Organism: Mus musculus
Source: MSigDB 2026.2.Mm, GO biological process

cellular response to gonadotropin stimulus

Members (25):
- Inhba (inhibin beta-A)
- Gata6 (GATA binding protein 6)
- Pax8 (paired box 8)
- Akr1c18 (aldo-keto reductase family 1, member C18)
- Efna5 (ephrin A5)
- Ccna2 (cyclin A2)
- Wt1 (WT1 transcription factor)
- Epha8 (Eph receptor A8)
- Epha3 (Eph receptor A3)
- Gata4 (GATA binding protein 4)
- Pde4d (phosphodiesterase 4D, cAMP specific)
- Epha5 (Eph receptor A5)
- Por (cytochrome p450 oxidoreductase)
- Ppargc1a (peroxisome proliferative activated receptor, gamma, coactivator 1 alpha)
- Gata1 (GATA binding protein 1)
- Notch1 (notch 1)
- Fshr (follicle stimulating hormone receptor)
- Top1 (topoisomerase (DNA) I)
- Nsmf (NMDA receptor synaptonuclear signaling and neuronal migration factor)
- Lhcgr (luteinizing hormone/choriogonadotropin receptor)
- Edn1 (endothelin 1)
- Gclc (glutamate-cysteine ligase, catalytic subunit)
- Gclm (glutamate-cysteine ligase, modifier subunit)
- Ednra (endothelin receptor type A)
- Star (steroidogenic acute regulatory protein)

Exact source: GO:0071371
